Organism: Homo sapiens
Source: Gene Ontology annotations
Aspect: biological process
Evidence codes: IEA electronic annotation; IMP mutant phenotype

Genes annotated directly (2):
- MIR346 (microRNA 346): involved in, IMP (occurs in mesenchymal stem cell of the bone marrow) PMID:24023731
- CTNNB1 (catenin beta 1): involved in, IMP (occurs in mesenchymal stem cell of the bone marrow) PMID:24023731; IEA

GO term: mesenchymal stem cell differentiation
The process in which a relatively unspecialized cell acquires specialized features of a mesenchymal stem cell. A mesenchymal stem cell is a cell that retains the ability to divide and proliferate throughout life to provide progenitor cells that can differentiate into specialized mesenchymal cells.
Identifier: GO:0072497
Parent terms: is a stem cell differentiation
